Organism: Mus musculus
Source: singleCellBase
Tissue: Adipose

Markers, PMID 32783918 (1):
Ncr1

Cell type: Natural killer (NK) cells, Adipose
Papers: TREM2 Modulation Remodels the Tumor Myeloid Landscape Enhancing Anti-PD-1 Immunotherapy
